Gene list: thymic
Species: Homo sapiens
Database: Harmonizome dataset GeneRIF Biological Term Annotations
Set type: biological term
Association: gene-biological term associations from literature-supported statements describing functions of genes
Measurement: association by literature curation

Genes (149):
ABCB1, ACHE, AGER, AICDA, AIRE, BAX, BCL2, BCL2L1, BMP4, BMPR1A, BRCA1, CARD10, CASP3, CASP8, CASP9, CCL2, CCL20, CCR2, CCR5, CCR7, CD1A, CD24, CD34, CD40LG, CD44,
CD5, CD7, CD99, CELF2, CGB3, CHRNA1, CTNNB1, CXCL1, CXCL12, CXCL13, CXCR4, DICER1, DLL1, EGFR, EPO, ERCC1, ETS1, FAT1, FOXN1, GATA3, HIF1A, HMGB1, HSP90AA1, ICA1, IDO1,
IFNA1, IFNB1, IGF1, IGF1R, IHH, IL10, IL13, IL17A, IL25, IL33, IL33R, IL4, IL6, IL7, IL7R, INS, IRF5, IRF8, ITGA5, ITGA6, JAG1, JAK2, JUN, KIT, KLRA1P,
KRAS, KRT19, LAMP1, LAMP2, LEF1, LMO1, LTA, LTB, LY75, MAML2, MAP3K3, MAPK1, MAPK14, MAPK3, MAPK8, MGMT, MICA, MMP14, MMP2, MMP9, MR1, MUC1, MYC, NOTCH1, NRAS,
NUTM1, PAK3, PAX8, PDCD1LG2, PDGFRA, PECAM1, PSMB11, PTGS1, PTGS2, PTH, PTPN22, RUNX3, SIRPA, SLAMF1, SLC2A1, SLC3A2, SLC7A5, SP1, SPIB, SSTR1, SSTR3, STAT3, STAT5B, STK17B, TCF7,
TGFB1, TIMP2, TLR4, TLX1, TLX3, TNF, TNFRSF8, TNFSF4, TP53, TP63, TP73, TRA, TRB, TRPV1, TSHR, TSLP, TTF1, TUBB3, VEGFA, WNT4, XIAP, ZBTB16, ZBTB7A, ZBTB7B
